# BL8516 (CKAP2L)

Organism: Homo sapiens
Source: Harmonizome dataset NURSA Protein Complexes
Set type: protein complex
Association: protein-protein complex associations by identification of protein in complex recovered using IP-MS
Measurement: protein complex by immuno-precipitation followed by mass spectrometry

Genes (263):
ABCF1, ACTB, ACTG1, ACTG2, ACTL6A, AHNAK, ALDOA, ALYREF, ARHGEF2, ARID2, ATR, C4B, CAPRIN1, CCAR2, CCP110, CCT2, CCT3, CCT6A, CCT8, CDC5L, CDC73, CEP170, CEP97, CHERP, CIZ1,
CKAP2L, CKAP5, CLASP2, CLINT1, CLTC, CNOT1, CNOT9, CNTROB, CPSF6, CSE1L, CTTNBP2NL, CUL2, CYLD, DARS1, DCD, DDIT4, DDX17, DDX21, DDX23, DDX39A, DDX3X, DDX5, DEK, DHX15, DIDO1,
DLAT, DMAP1, DNAJA1, DNM2, DOCK7, DSP, DYNC1H1, ECT2, EDC4, EEF1A1, EEF1A2, EEF1D, EEF2, EFTUD2, EIF2B4, EIF2S1, EIF3I, EIF4A2, EIF4G1, EIF6, EPRS1, FASN, FHL3, FIP1L1, FLNA,
FLNB, FXR1, GAPDH, GAPVD1, GCN1, GEMIN4, GOLGA1, GTF2I, HCFC1, HDAC1, HNRNPA1, HNRNPF, HNRNPH1, HNRNPK, HNRNPLL, HNRNPM, HNRNPR, HNRNPU, HSP90AB1, HSP90B1, HSPA1A, HSPA1B, HSPA1L, HSPA2, HSPA5,
HSPA6, HSPA8, HSPB1, HSPD1, IARS1, INF2, INO80, IPO9, IQGAP1, KARS1, KIF14, KIF23, KIF4A, KLK7, KPNA2, LARS1, LGALS3, LIG3, LMNA, LMNB2, MAGED2, MAP2K2, MARS1, MATR3, MCM4,
MDC1, MED12, MED14, MED15, MED30, MKI67, MMAB, MOB4, MSH2, MSH6, MYO18A, NAP1L4, NCAPG, NDRG1, NMNAT1, NONO, NPM1, NSRP1, NUDT21, NUMA1, NUP153, NUP214, NUP35, ODF2, OXSR1,
P4HB, PARP1, PCBP1, PCBP2, PCCA, PDHX, PFKL, PFKP, PFN1, POLDIP3, PPP2CB, PPP2R1B, PRDX1, PRPF6, PRPF8, PSMC5, PUF60, PYCR1, PYCR2, RACGAP1, RARS1, RAVER1, RBM15, RBM25, RFC3,
RFC4, RFX5, RIF1, RING1, ROS1, RPL13, RPL8, RPLP0, RPS8, RRBP1, RUVBL1, RUVBL2, SBNO1, SEC16A, SF3A1, SF3A2, SF3A3, SF3B1, SF3B2, SF3B3, SF3B4, SFPQ, SH3D19, SHTN1, SKA1,
SKA3, SMARCA4, SMARCC2, SMARCE1, SMC1A, SMC4, SNRNP200, SNRPA1, SNRPB, SOS1, SPAG5, SPATA2, SPTBN1, STRIP1, STRN, STRN3, STRN4, TAF6, TARDBP, TBC1D15, TCEAL1, TCOF1, TFIP11, TJP1, TMEM191B,
TOP1, TOP2A, TOP2B, TP53BP1, TRA2A, TRIM21, TRIM28, TSC1, TSC2, TUBA1B, TUBA1C, TUBA3E, TUBA4A, TUBB, TUBB2A, TUBB3, TUBB4B, TUBB6, TUBB7P, U2AF1, U2SURP, UBA5, UBAP2L, UHRF1, VIM,
VIRMA, WDR17, WDR36, WDR62, WRNIP1, WTAP, XPO1, XRCC6, YBX1, YWHAE, ZC3H13, ZC3H18, ZYX
